PD229762
Homo sapiens, Probes & Drugs

Targets (8):
- AMPC: biochemical pActivity 4.35
- FTL (ferritin light chain): biochemical pActivity 4.45
- LMNA (lamin A/C): biochemical pActivity 5.3
- MAPK1 (mitogen-activated protein kinase 1): biochemical pActivity 5.45
- MAPT (microtubule associated protein tau): biochemical pActivity 4.42
- RAB9A (RAB9A, member RAS oncogene family): biochemical pActivity 5.45
- SMN1 (survival of motor neuron 1, telomeric): biochemical pActivity 5.05
- TSHR (thyroid stimulating hormone receptor): biochemical pActivity 4.6
